# GO0001964 startle response

Organism: Mus musculus
Source: miEAA, miRWalk GO mature

microRNAs (16):
- mmu-miR-9-5p
- mmu-miR-30e-5p
- mmu-miR-324-3p
- mmu-miR-301b-3p
- mmu-miR-223-3p
- mmu-miR-7b-5p
- mmu-miR-24-3p
- mmu-miR-26a-5p
- mmu-miR-15a-5p
- mmu-miR-362-5p
- mmu-miR-132-3p
- mmu-miR-136-5p
- mmu-miR-19b-3p
- mmu-miR-34b-5p
- mmu-miR-149-5p
- mmu-mir-132
